microRNA set: negative regulation of phagocytosis (GO:0050765)
Species: Homo sapiens
Database: miEAA, GO Annotations indirect mature

microRNAs (222):
hsa-miR-101-5p, hsa-miR-105-5p, hsa-miR-106a-5p, hsa-miR-106b-5p, hsa-miR-10a-5p, hsa-miR-10b-5p, hsa-miR-1180-3p, hsa-miR-1200, hsa-miR-1224-5p, hsa-miR-1226-3p, hsa-miR-1228-3p, hsa-miR-1236-3p, hsa-miR-124-3p, hsa-miR-1245a, hsa-miR-1251-5p, hsa-miR-125a-3p, hsa-miR-1262, hsa-miR-1267, hsa-miR-1273h-5p, hsa-miR-1276, hsa-miR-1287-3p, hsa-miR-1288-5p, hsa-miR-129-5p, hsa-miR-1293, hsa-miR-1295b-3p,
hsa-miR-1295b-5p, hsa-miR-1304-5p, hsa-miR-130b-5p, hsa-miR-132-3p, hsa-miR-1323, hsa-miR-140-5p, hsa-miR-141-5p, hsa-miR-143-3p, hsa-miR-146a-5p, hsa-miR-149-3p, hsa-miR-154-5p, hsa-miR-15a-3p, hsa-miR-16-5p, hsa-miR-17-5p, hsa-miR-183-5p, hsa-miR-186-5p, hsa-miR-18a-3p, hsa-miR-18a-5p, hsa-miR-190a-3p, hsa-miR-1912-3p, hsa-miR-196b-5p, hsa-miR-19a-3p, hsa-miR-19b-3p, hsa-miR-203b-3p, hsa-miR-203b-5p,
hsa-miR-205-3p, hsa-miR-20a-5p, hsa-miR-214-5p, hsa-miR-218-5p, hsa-miR-2355-5p, hsa-miR-23a-5p, hsa-miR-23b-3p, hsa-miR-26a-1-3p, hsa-miR-26a-2-3p, hsa-miR-296-3p, hsa-miR-29b-3p, hsa-miR-3074-5p, hsa-miR-30a-5p, hsa-miR-30b-3p, hsa-miR-30b-5p, hsa-miR-30c-1-3p, hsa-miR-30c-2-3p, hsa-miR-30c-5p, hsa-miR-30d-5p, hsa-miR-30e-5p, hsa-miR-3120-3p, hsa-miR-3121-3p, hsa-miR-3122, hsa-miR-3140-5p, hsa-miR-3150b-3p,
hsa-miR-3164, hsa-miR-3165, hsa-miR-3183, hsa-miR-3190-5p, hsa-miR-323a-5p, hsa-miR-324-3p, hsa-miR-324-5p, hsa-miR-335-5p, hsa-miR-33a-3p, hsa-miR-342-3p, hsa-miR-34a-5p, hsa-miR-3606-3p, hsa-miR-363-5p, hsa-miR-3652, hsa-miR-367-5p, hsa-miR-3675-3p, hsa-miR-3689a-3p, hsa-miR-3689b-3p, hsa-miR-3689c, hsa-miR-3689d, hsa-miR-375-3p, hsa-miR-378a-5p, hsa-miR-383-3p, hsa-miR-3913-5p, hsa-miR-3915,
hsa-miR-3926, hsa-miR-3934-5p, hsa-miR-3943, hsa-miR-412-3p, hsa-miR-4259, hsa-miR-4286, hsa-miR-431-5p, hsa-miR-4323, hsa-miR-4326, hsa-miR-4328, hsa-miR-4421, hsa-miR-4427, hsa-miR-4430, hsa-miR-4460, hsa-miR-4466, hsa-miR-4483, hsa-miR-4509, hsa-miR-450a-1-3p, hsa-miR-451b, hsa-miR-4536-5p, hsa-miR-4635, hsa-miR-4676-5p, hsa-miR-4680-5p, hsa-miR-4684-5p, hsa-miR-4689,
hsa-miR-4701-3p, hsa-miR-4704-5p, hsa-miR-4717-5p, hsa-miR-4723-3p, hsa-miR-4728-5p, hsa-miR-4744, hsa-miR-4746-3p, hsa-miR-4753-3p, hsa-miR-4757-5p, hsa-miR-4762-5p, hsa-miR-4768-5p, hsa-miR-4784, hsa-miR-4786-3p, hsa-miR-500b-3p, hsa-miR-506-5p, hsa-miR-513a-3p, hsa-miR-513c-3p, hsa-miR-526b-5p, hsa-miR-548c-3p, hsa-miR-548o-3p, hsa-miR-548s, hsa-miR-5684, hsa-miR-5692a, hsa-miR-5699-3p, hsa-miR-5701,
hsa-miR-5704, hsa-miR-574-5p, hsa-miR-575, hsa-miR-578, hsa-miR-606, hsa-miR-6083, hsa-miR-615-3p, hsa-miR-627-3p, hsa-miR-628-5p, hsa-miR-640, hsa-miR-6513-5p, hsa-miR-6514-3p, hsa-miR-6515-3p, hsa-miR-6718-5p, hsa-miR-6727-5p, hsa-miR-6731-3p, hsa-miR-6736-5p, hsa-miR-6741-5p, hsa-miR-6744-3p, hsa-miR-6745, hsa-miR-675-5p, hsa-miR-6754-3p, hsa-miR-6756-5p, hsa-miR-6766-5p, hsa-miR-6769a-3p,
hsa-miR-6769b-3p, hsa-miR-6777-3p, hsa-miR-6779-5p, hsa-miR-6780a-3p, hsa-miR-6780a-5p, hsa-miR-6783-5p, hsa-miR-6785-5p, hsa-miR-6788-5p, hsa-miR-6790-3p, hsa-miR-6799-5p, hsa-miR-6802-3p, hsa-miR-6809-3p, hsa-miR-6811-3p, hsa-miR-6817-3p, hsa-miR-6820-3p, hsa-miR-6821-3p, hsa-miR-6833-3p, hsa-miR-6837-3p, hsa-miR-6849-3p, hsa-miR-6851-5p, hsa-miR-6858-5p, hsa-miR-6867-5p, hsa-miR-6873-3p, hsa-miR-6878-3p, hsa-miR-6880-5p,
hsa-miR-6881-3p, hsa-miR-6883-5p, hsa-miR-6888-5p, hsa-miR-7106-5p, hsa-miR-7110-3p, hsa-miR-7111-3p, hsa-miR-7151-3p, hsa-miR-7152-5p, hsa-miR-7158-3p, hsa-miR-744-5p, hsa-miR-764, hsa-miR-7847-3p, hsa-miR-7855-5p, hsa-miR-7977, hsa-miR-8055, hsa-miR-8071, hsa-miR-876-3p, hsa-miR-877-5p, hsa-miR-887-5p, hsa-miR-892c-5p, hsa-miR-95-5p, hsa-miR-99a-5p
